Organism: Homo sapiens
Source: GTRD 20.06 (part 5 of 10)
Method: at least one ChIP-seq meta-cluster of the factor in the promoter, -1000 to +100 bp from the transcription start site

Bound genes, continued:
PLEKHG5, ENSG00000205794, SAV1, ENSG00000258026, PTPN1, OSTM1, STAB1, FAM124B, ZBTB5, PLA2G4D, KIFC1, EZH1, BTD, ENSG00000259363, ICMT, CRTAC1, SLC22A31, TSKU-AS1, CNTFR, GRIA1, ENSG00000230955, ENSG00000235102, SKIDA1, ANKRD12, ENSG00000251209,
ENSG00000257146, RNU6-638P, SLC25A24, BNIP2, TMEM134, HDHD2, GPATCH3, DOK4, LGALS2, AL513165.1, UQCC3, H2AC21, ENSG00000272967, MIDN, ENSG00000239569, ENSG00000271490, EPHX3, ENSG00000237092, C2CD4C, LRRC32, MDH1, LINC02995, LINC01551, BCDIN3D, DCHS1,
AC027451.1, ARPC5L, ENSG00000270839, TTC23L, FKBP2, SP140, MAGEC3, CYP2U1, H2AX, GRIN2D, ENSG00000229658, LINC02363, KRR1, C2CD4B, AC105020.1, ENSG00000228262, TUBGCP3, LOC107984643, RPS2P24, CHILL1, KLF2P2, TMEM51-AS2, ENSG00000255093, WBP11P1, MANEAL,
LINC00501, USP6NL-AS1, RAMACL, AC091133.3, ZFP3-DT, EXOG, LHPP, AARS1, ADRM1, ANKFN1, SYTL4, PTRHD1, SNORD89, AC012366.1, HPN-AS1, IRAK3, AL355297.3, ENSG00000224187, LINC01694, NUTM2A-AS1, AP000911.1, LDHA, ENSG00000257954, SNORD25, CGB7,
ECE1, SLC25A45, PITPNB, SPINT3, PSMD11, UNC5B, SPCS2, YPEL3, ITPRIPL1, TRIM71, ENSG00000260714, CDH1, SH2D4A, RNU2-37P, COL18A1-AS2, DOC2B, AL161729.1, AKAP1-DT, CERT1, ENSG00000269859, PHACTR2, COX16, ZDHHC23, UBE2Z, C2CD5,
TRAF4, AL356019.1, MIR3591, ENSG00000224458, RNU6-1306P, ENSG00000230710, GDPD4, FREM3, NECAP1P2, SLC49A4, CPNE9, AL031428.1, TDG, AC092839.2, AC080013.5, ENSG00000236643, MIR924HG, TACR2, ENSG00000229303, OFD1, LLPHP1, LINC02541, ALDH1L2, OTUD5, DEUP1,
AL353771.1, LINC01431, LOC124900275, NIPSNAP3B, CCDC117, CTPS2, ENSG00000253894, KCNC4, DYRK4, EOLA2-DT, TLCD4, PPIAP51, LOC124904767, ENSG00000233021, PARP8, OIP5, RNA5SP318, DOP1B, COQ10B, FAM234A, PPP1R2, MIOX, AC068051.1, BPIFB2, ZZZ3,
DPPA4, LOC101927588, AC118755.2, LTBR, NOL6, RGP1, TNKS2-DT, TBX21, PAXBP1-AS1, EGR3, TBC1D3P7, ENSG00000159712, TMEM52B, ENSG00000271784, MARF1, ENSG00000228393, BX005266.1, GRASLND, PTPRCAP, IARS1, ENSG00000267604, AC022537.1, MNX1-AS2, TTF1, GADD45GIP1,
EEF2K, AC010729.2, ALOX15, BCL2L2-PABPN1, ELK1P1, ACVR1, RIMKLA, ENSG00000275929, ALG6, AC087749.2, AC079305.3, ENSG00000231516, CARD9, AC002384.1, CATSPER1, SSUH2, FBXO44, NARF, TMEM108, RNA5SP215, FAM241A, SNRPF-DT, GNA15, ENSG00000264070, LINC03021,
ENSG00000249838, C9orf85, UBE2D4, KNL1, SNORA57, SGCB, ENSG00000214106, AC106028.5, ALDH1L1-AS2, LOC101927608, DNAH10, LINC00028, LINC00658, AC080129.1, DYNC1LI1, DDX49, ENSG00000279993, MT-TY, CENPBD1P, ENSG00000269761, MATR3, FHIT, ATOH8, PSMD2P1, MIR27A,
OXT, TRMT61A, AC005540.1, HES6, ENSG00000253695, SMKR1, AC139530.1, LINGO1-AS3, AC099066.1, GYG1P1, ACD, ZMYM5, AC136475.7, ENSG00000244619, EDA2R, RNA5SP528, AZI2, PLCB4, PROX1, ENSG00000206549, CASC9, DRAM2, ARHGEF17-AS1, ARIH2OS, GIN1,
RNASEH1, ENSG00000249790, NR2F1, POGLUT3, TAX1BP1-AS1, RNU1-29P, AL023806.2, FPGS, ENSG00000227864, ENSG00000256420, MIR647, LGALS1, NAA35, EMC4, AP000842.1, AC145285.2, LTB4R, ENSG00000254842, SNORD14C, PLCG1-AS1, SMDT1, PLAC9, PYCR1, CYP2B7P, CDH26,
THAP6, DEFB133, PTGES3L-AARSD1, SHANK1, ENSG00000236816, ARHGAP33, BTF3P14, BTG2, OTOP2, CCDC59, ANO9, SELENOP, RN7SKP266, ENSG00000228318, KLHL24, RPA1, EDNRA, TP73, TAOK2, COL19A1, AL353732.1, ENGASE, EPC2, UCA1, MORN2,
ANXA5, RPL27P4, TRAJ22, FAM32A, GLMP, RN7SKP260, MMP7, GNG3, AL354811.1, ENSG00000260209, CPNE7, AL137796.1, CACTIN-AS1, KRT8P36, CCDC177, SLC6A12-AS1, FAIM, ENSG00000279613, PDPR, SPAAR, SLC5A5, AC093620.1, ENSG00000241383, MIR218-2, PDE1B,
ENSG00000234569, PPARGC1A, BCL10, PPID, ENSG00000242062, AC026780.1, AL591721.1, TAF9B, NAIF1, TMEM198B, TRMO, LZTS1, PREP-AS1, MIR5091, LBX1, C5orf46, ENSG00000240122, SACK1A-AS1, LOC105372430, BST2, SLC8A2, CD53, OSGEPL1, MIR6792, RIF1,
ENSG00000186369, LMTK3, ZC3H14, DNAJC11, ENSG00000188280, TERF1, SLC4A3, ENSG00000226745, ENSG00000280104, ENSG00000247324, ENSG00000255642, ACKR2, ADAM9, LOC107986277, AP2A2, SNRPB, DNAJC27-AS1, TRAM2-AS1, HOXB3, MSN, PRKD2, ZNF653, ENSG00000229046, LINC01629, C5orf22,
AC016586.1, MAP4K3-DT, AC027279.2, MT1A, RAB37, ENSG00000228082, GABBR1, GARIN5B, SNORD16, AACS, ZFYVE16, ARSI, VWA5A, ARHGAP23, ENSG00000249540, ACKR5, LSM11, FOXD3, GALNT15, IRX5, RNU7-127P, PRRC1, ACTG1P23, ZSCAN18, TEX28,
TIPE2, ENSG00000273189, AC074135.2, C11orf58, ENSG00000169253, ZNF671, CD300LB, LOC100289206, PGBD1, PARD6G-AS1, LINC01486, LINC00861, AC012313.9, UBA2, RPS15, PTPRS, UGT1A12P, AP000893.2, LINC01554, ENSG00000228112, NTMT1, SIGIRR, AC079384.1, NEIL2, ARHGEF11,
ZBTB2, RGS4, EXOSC5, PCF11, ESD, TMEM71, PGS1, ENSG00000278324, SLC35E2B, FCHO1, AL078605.1, AP002807.1, CACHD1, MRPL53, ENSG00000145391, KMT5C, SNX27, SYT17, C12orf42, ABCB10, NTN1, ENSG00000241690, RUBCN, MIR4515, CFL1,
AZIN2, MIR589, CASC11, ENSG00000198211, NSL1, LINC00629, AL160408.3, RNU6-409P, AP003306.2, ENSG00000229386, AL135960.1, KLK3, LINC01259, LINC00707, RALA, HSF2, TAL1, ENSG00000228933, SPMIP6, MIR4664, ENSG00000274655, PDE6B, LRP1, ENSG00000227725, PRKCG,
RPS2P8, VSTM4, VPS72, PVT1, DRD4, AL354824.1, H2AC15, FSTL5, ISOC1, ENSG00000233720, TMEM165, ICAM4, GAB4, ENSG00000235079, TIGD6, CRELD1, DET1, LOC100419668, BLOC1S5, LOC100420127, TAF4B, ENSG00000259943, AC120498.2, ENSG00000231703, ENSG00000259843,
KIF13B, HNMT, COX18, MIR30A, ENSG00000253930, MIR1289-1, FER, RBMS2, JMJD6, ENSG00000258288, KLHL13, OLIG1, S100B, LOC105370777, ENSG00000178636, ENSG00000212961, ENSG00000233108, LINC03084, TADA3, PRPF18, ENSG00000229944, THAP3P1, ENSG00000242531, HMGCS2, CORO1C,
RUNX2, TCAP, BAP1, SMAD2, MINDY2, ENSG00000272502, ADIPOR1, FBXO15, SPTA1, PLRG1, MIR4746, SNORD63, ENSG00000277444, SZRD1, CHTF18, ATMIN, IGLV2-18, AC026458.2, BX255925.1, VPS8, BAZ1B, UBE2K, MIA3, ENSG00000255641, CMPK1P2,
ENSG00000241990, HSD17B10, MSL3P1, GC, ARHGAP22, KDM5A, FAM114A2, SPOP, AC068196.1, CELF1, ENSG00000263829, CCT2, AC021242.3, RNU6-390P, LOC124900285, BMS1P4-AGAP5, SALL3, DCAF12, ENSG00000279073, AC068831.6, MIR4434, MAP3K1, MOSPD1, ENSG00000239443, ENSG00000255864,
RNA5SP53, COL12A1, PPA1, GRM7-AS3, PLS1, ZC3H7A, EP400P1, CDC42EP4, ENSG00000279465, PUS10, LINC01775, TRBV5-6, EGFLAM-AS5, CTBP2, WWC1, EPB41, CFAP97, PCDHB10, SPPL2B, SAMD12, ATP6V1B2, NOTUM, NCAM1, ENSG00000260093, ENSG00000255073,
ENSG00000282728, ENSG00000270504, ERBB4, LOC124904669, C19orf25, UGCG, KCNK9, FBXL6, VEZF1, ENSG00000267110, ZNF331, ENSG00000258033, STARD10, NOD2, ENSG00000264920, BLTP3A, PKP1, TUBA3FP, ENSG00000219926, MIR6807, RN7SKP216, NR1D1, FAM169A, AC110285.2, NRG4,
AC027097.2, FGF22, DNA2, NT5C1A, ZSCAN32, TFDP2, RFNG, PTGR3, SCUBE2, ENSG00000227295, PLA2G3, RBM19, ENSG00000283586, ZBTB35, ENSG00000203804, ACIN1, RNU6-953P, MKX, ZBTB47, ENSG00000254275, AC007333.1, AC005789.1, NQO1, CAPN12, CYP21A1P,
DUSP4, ENSG00000226632, TTTY15, KLF2, FES, ENSG00000227563, LINC00869, SLF2, ZMIZ2, AL355472.2, CD300A, ENSG00000216307, OCA2, ELOVL1, ENSG00000230612, DEK, ENSG00000235058, IGFL3, DCAF4, ENSG00000254692, MBNL1, ENSG00000277035, PTPN23, ENSG00000230216, NAT8,
AP3B1, ATAD3A, STX5, LTBP3, PPRC1, ERFL, DLG3, AL158835.2, ZNF711, ENSG00000259983, SLC22A5, MRPL45, PLCL2, POLR1HASP, RPL34P18, NEIL1, AC090826.2, FABP6, AL592402.1, MEGF9, MIR3065, ENSG00000234267, SH2B2, NPPC, ZDHHC24,
ENSG00000228721, ENSG00000231302, OVOL1-AS1, AC093903.1, CDK17, RN7SKP91, ENSG00000215165, FAM90A1, APEX1, MYLK3, USP6, LOC124900473, FAM120B, ENSG00000253917, INTS3, EPS15L1, LHX3, RNU6-481P, RHOH, PACS2, AC007881.2, CSNK1A1, AOC4P, SPINK4, STK17B,
WASHC2A, FNDC5, DAPL1, WWP1-AS1, FOS, TRPM2, NPR2, HLA-DPA1, AC087623.2, AL359915.1, BAHD1, ARL14, HBS1L, ADRA2A, ATL3, SNORD3P1, CCDC57, ENSG00000225762, ZNF180, CEP131, STX18, MAIP1, MIR6821, GPLD1, MAP3K11,
H2AC20, BCL2L1, GDPD1, ZNF44, NEFM, AL590705.1, TMED10, LUCAT1, PLA2G12A, ENSG00000130703, KHK, HOOK1, FERRY3, ACER2, KRT18P12, LIN9, NLRP3, DENND6B, PRKN, ENSG00000250910, ZNF410, CAMK1G, SIGLECL1, RTKN2, SP5,
NUP188, LINC01535, VWA7, MLLT3, ENSG00000270316, TMEM43, RPS2P13, SEPTIN11, CCDC33, MIR3659HG, FBXW5, TXNDC2, PPIC, AC008659.1, ENSG00000270673, TRPC6P5, RHCG, GMEB1, DVL1, AC004637.1, CARHSP1-DT, AC108751.4, TLX3, LINC01767, ENSG00000279289,
VANGL2, AC133485.3, AC099508.2, FAM237A, LINC00656, TMLHE, AC009127.1, POLDIP3, CLYBL, LOC100422398, EN2-DT, ZDHHC22, HAUS5, MAN1A2, MARS2, TSC22D1-AS1, NPSR1, MYO5A, PON3, DHRS2, SPDYC, C19orf81, KLRK1, TAT-AS1, RN7SL531P,
RBAK-RBAKDN, TSEN34, AC026401.1, LOC100420642, PON1, AL023693.1, POLR3GL, ENSG00000270202, BLCAP, ZBTB20-AS3, AC092720.1, AC005224.1, CFAP74, PLIN4, LOC100507250, ENSG00000272476, ENSG00000220804, ENSG00000267360, RPL36P6, OLFML1, RPS20P17, TRPC1, KYAT1, NIT2, FOXF1,
RNU4-44P, TMEM164, LOC105371734, ASH2LP3, AP1M2, KLHL41, LOC105372165, C1orf174, AC138811.1, MIR4479, TOMM20P3, AGGF1, DCAF8, ARPC1B, CHRD, EPHA5-AS1, CCDC82, KRI1, C8orf82, LOC124905170, RCN3, FBXO3, LOC100421093, ENSG00000279117, CHRNA4,
PTPN7, PDHX, ZNF439, ENSG00000244668, ENSG00000260565, ROBO2, SPAG1, ENSG00000237863, RPL31P63, PNMT, ENSG00000243491, PAK2, KRT18P42, PCCB, MAP4K5, UBTF, CDCA7, ATG9B, LOC124904154, RAD51-AS1, PFDN5, LINC01972, RNASEH1-DT, NUDT15, LPCAT1,
ENSG00000283352, LOC124907978, ENSG00000283403, ENSG00000231150, FGF12-AS1, HDAC3, NOP53, ZMYND12, ENSG00000237121, ZMYM1, NALCN, MRM3P1, GRIK3, E2F3, ENSG00000260657, EME1, ENSG00000270775, TSPYL6, AC025257.1, LRWD1, EPN1, FAM43B, AC011497.1, LRRC23, SCARNA20,
CD22, MPP3, SLC39A14, UBXN4, EFNB3, RN7SL181P, AMER1, ENSG00000280422, RPSAP17, LOC102723536, AC103740.2, ENSG00000258376, TMEM38A, CFAP263, MCOLN3, ST8SIA5, SNORD97, STN1, AAMP, CUL2, MIOS, MLX, ENSG00000232789, PBX2, ZNF304,
GFOD2, TP53INP2, RCBTB2, SLC44A2, LHX6, FBL, AASDH, SNX16, ATP2B2-IT1, TBX22, APOL1, CRYZ, RNU6-287P, ENSG00000278954, AC239800.2, ARAP1, BRWD1, MCOLN2, FAT4, ENSG00000280211, ASAH2B, NELL2, EMG1-1, SHLD1, SGCA,
CSRP1-AS1, RBFOX1, NOM1, C10orf88, DUSP7, ENSG00000278180, ENSG00000279075, AC010542.2, OAT, TMEM26, SERPINE1, ENSG00000229989, LHX1, CALML6, JAK3, CYP3A5, ENSG00000213018, ITPA, C1R, TRAV12-2, SLC40A1, GPR156, RPL35AP, ZNF670-ZNF695, ZNF10,
AP3M2, MYOZ3, ENSG00000241621, AL049541.1, IFIH1, ENSG00000267767, STK16, AJ009632.2, IMMT, LOC105372738, AL132711.1, ZBTB32, ENSG00000261130, ZNF786, MIR4799, ENSG00000245910, CEBPE, GCH1, ENSG00000243193, RAB6B, ENSG00000229751, MIR3622B, CAMK2B, CKAP5, RNU5E-6P,
MARVELD2, LOC101928797, KRT10-AS1, PCM1, ENSG00000246596, TRBV20OR9-2, NUP85, METTL4, VIRMA-DT, GATAD2B, HIPK3, RPL23AP65, PRDX4, TCAF1, ARL8B, ENSG00000243621, PELO-AS1, RNVU1-7, CAMKK2, MZB1, RTF2, ENSG00000226864, MYOM3, SAMD4B, ENSG00000283625,
NSD3, CAPN14, MIR567, ENSG00000282718, STARD4-AS1, TUBB4B, ENSG00000280167, MTAP, ENSG00000188002, ARL6IP4, AC078883.2, ZNF461, ADA, PLA2R1, GRINA, C1QL3, LEPR, THBS3, DDX56, SOCS4, HAO2-IT1, AC092168.2, B4GALT2, CBY2, ENSG00000253919,
EFNA3, MYH14, ENSG00000280828, TECR, AP1M1, RNU2-2, ENSG00000261761, ENSG00000183674, ENSG00000235415, CSNK1D, OVOL3, DOCK2, PDYN, FDFT1, SDC4, TMSB15B, SIRT4, ZNF474, CARD11, AC105105.1, ENSG00000269954, LOC105371956, XPC, ACTR1B, MIR1207,
AMACR, CEP19, AP003472.2, RN7SL653P, UCKL1, IGLV6-57, TNNC2, ENSG00000231707, KHNYN, RPGRIP1L, TPP2, MCUB, TLE6, TMEM47, RMDN2, AC135782.2, POLL, GRB14, SGK1, LRRC45, ENSG00000279971, COX6CP13, ENSG00000270299, TCP11L2, RN7SL291P,
LOC124903670, ENSG00000275646, AC068675.1, AC006017.1, ENSG00000225885, ENSG00000269242, TTC8, MAP3K3, WTAPP1, ENSG00000277572, AC144831.1, BCL2L11, TSC1, FRK, KIAA1210, CSF2RB, GMFG, L34079.2, ADAD2, MIR208B, ENSG00000201715, AC022367.1, ZFHX3-AS1, SIK2, CD46,
OOEP, FAAH, ENSG00000255254, KCNJ16, NBN, DPAGT1, CHMP7, ATP8A2, TIGIT, CD101-AS1, IKBKB-DT, INPP5E, URAHP, SOX9-AS1, ENSG00000234192, RNU1-80P, ENSG00000280744, TBC1D9, ARHGEF26-AS1, ASB13, NOTCH4, ENSG00000277269, ENSG00000213091, RADX, SEC63,
ENSG00000243479, C8orf34, MMACHC, SLC45A1, RXRG, ZBTB20-AS1, CLK1, ENSG00000257611, VGLL3, ENSG00000229497, LOC101927253, MAP3K15, UNC13A, RPL17, ZNF202, APH1A, ENSG00000267692, ENSG00000256377, TIMM13, ENSG00000242444, RAC2, PPP2R2D, RN7SL521P, ENSG00000273750, LRRC3B,
H1-1, MORF4L1, LINC01260, SLC25A14, TRIM33, RAET1L, FRMD5, LINC01410, PRODHLP, TRNP1, ENSG00000276490, SNORD114-22, ATXN10, LINC01811, RAB9B, UNC79, ENSG00000231031, AC015712.7, ENSG00000215409, TMEM263-DT, CTAGE10P, LINC02550, HYLS1, PKD2, ITGA2,
CYGB, HES5, PSG1, BORA, RNF11, HSPG2, UHMK1, LOC124900372, CISD2, ZNF414, ENSG00000226822, AC008753.2, PRKCI, CDH2, CYRIB, LDB2, AC079949.2, PHF8, AC005920.3, AC124283.3, LOXL1-AS1, RNU6ATAC38P, NME1-NME2, FRY, SLC35E3,
NUMBL, RPS4Y1, ENSG00000233243, RPL23, MIR3187, ENSG00000255144, ALKBH5, LOC124900209, ENSG00000218582, PIRAT1, EVA1A, TCTA, TRIM38, UBE2V1P4, AC134312.6, IL13RA1, ENSG00000273796, RIPPLY2, ARHGAP29-AS1, SLC39A4, RNU6-1301P, STXBP1, ACOT2, ODC1, ENSG00000234177,
ENSG00000280173, RNY4P9, NUMA1, COX5A, LINC02843, COBL, CBLN1, LINC02090, NXN, NOP10, ZNF552, CMC2, SNORA60, RNU6-169P, ARHGAP42, CRPP1, HIKESHI, ENSG00000272205, ENSG00000214003, RPS17P6, ORMDL2, ALDH3A2, ZNF101, DMTF1, PPP1R21,
PDIA3, MTCL2, NUDT10, AL449266.1, IFT70A, NOP14, ENSG00000244573, GNAO1-DT, SLC12A9, MNAT1, GNAS, SIRT2, NEXN, APCDD1L-DT, IQGAP1, SNORA10, NRP1, DAAM2, CCDC40, GIRGL, ATP6V1E2, ENSG00000276210, MTFR2, FBF1, CDC40,
RN7SL395P, GCOM1, LRP4-AS1, MLF2, NTSR1, KLHL3, TNFRSF11B, UROD, UXS1, CDKN2AIP, ACE, ENSG00000226659, ENSG00000233854, PPP1R3A, AC037486.1, AL135818.1, AC004160.1, CCDC71, RPL35P5, LINC01960, GALNS, TLE4, AC051619.6, PITPNC1, RNA5SP532,
CYP17A1-AS1, SSH3, PDP2, MIER3, FKBP4, ENSG00000229273, NAGPA-AS1, AL359711.2, ENSG00000235924, LOC102467226, ENSG00000273299, CDSN, PPAN, PRTG, ENSG00000253290, NCOA7, CA14, PEX26, RHOJ, ENSG00000261029, AC011491.3, MIR16-2, FAM240C, IDI2-AS1, AC026620.1,
WNT4, SCUBE3, PDCL2, SLC1A3, EEF1A1P4, TPPP2, ENSG00000228737, ANXA1, ATP5F1C, ZP1, LOC101927687, SUN2, CHST15, CHDH, INPP5J, ZNF93, ZNF625, GLRB, NPAS2, AC243571.2, ENSG00000257489, LINC01012, NSFL1C, PRKCZ, RN7SL614P,
KDM3A, RPL13AP2, SLC8A3, BPGM, CCNB2, ARGLU1, SMARCA4, PPM1K-DT, LZTS2, XKR7, AC021739.2, PLAUR, CCL15, RNU1-42P, AIMP1, NIPSNAP2, RNF214, ENSG00000242797, RNU1-2, AC011456.1, DNHD1, RAD23B, LINC01456, DPYSL3, VAT1,
CELSR1, CPOX, MRRF, KRTAP12-3, R3HCC1L, HLA-K, KHDRBS3, ENSG00000137843, FAR1, SLC75A1, EPHB2, TELO2, UBE2T, KCND2, KRT8P7, HERC2, COCH, MYCBP, PGAP2, MFN1, E2F6, HTR3B, SCHLAP1, HCG20, SLC16A11,
STXBP6, HM13-AS1, CSTB, RNPEPL1, RND1, SPATA8-AS1, MDH1B, SLC25A40, TNPO2, KCTD16, PTDSS1, MAPK8IP3, SH2B3, CHCHD2, ARAP2, CNDP1, AMIGO2, CHD6, CDKN2C, RAB35-AS1, KRT18P31, PNKD, ENSG00000250602, ENSG00000270228, ENSG00000218363,
SASH3, TUBAL3, RNU6-1129P, ENSG00000227376, SEC14L5, LONRF1, PPP2R5D, ATP1A3, VPS36, KDSR, ENSG00000214330, PABPC4, POLR1B, MPZL2, AC005740.4, AC008992.1, MIR4695, ZNF316, ANKRD19P, PKP4, DCLK3, RNF31, RN7SL473P, LAX1, RPL7AP26,
H2AJ, SENP3, SNORD105, CNTNAP3C, UBE3B, HARS2, FOLR2, HLCS-AS1, ENSG00000259700, ENSG00000203395, DGCR5-1, AC055716.3, AL050320.1, AL138995.1, H2BC5, SMAD9, DTD1, ZDHHC16, EMX2OS, MEIG1, SEC22B, LINC03099, ENSG00000256155, AATF, LRP8,
WSCD2, OTOF, GASK1A, CH25H, NFAT5, AC090023.2, ENSG00000279065, SNORD55, AC138207.4, TRAF1, ASMER1, CD81, KIDINS220, RAB11FIP5, ENSG00000279699, SLC35B4, ENSG00000223509, AGK-DT, MYH9, ENSG00000177418, UICLM, LOC124906712, AC104564.3, SLCO5A1-AS1, AC018814.1,
OSBPL3, ALOXE3, PPM1A, PACSIN1, PACRG, LINC02014, ALKBH6, RPL18AP10, ZEB1, CDKN2B-AS1, ENSG00000250339, SMPD4BP, BDNF, FKBP11, DEF6, RAP1A, AC018450.1, NINJ2-AS1, ELMOD1, PATZ1, C9orf72, TFE3, C17orf100, APOO, LINC01029,
LUZP2, HSD11B1L, ENSG00000275613, LRIG3, MPHOSPH9, BTBD19, ENSG00000236008, ARHGAP26, ENSG00000224447, OR5BH1P, PPP1R14B, H1-0, ENSG00000281656, GPSM2, MIR4300HG, AC027644.3, HK1, GABRB3, ERCC2, BORCS8, GUCY2D, GON4L, LRATD2, ENSG00000226564, ENSG00000273015,
LRCH2, H1-3, LOC101928093, CALB1, MLEC, LINC02931, AC016876.3, RNASEH2B, DNAJC10, AC005523.1, SMIM14-DT, ENSG00000253821, AC024575.1, GGH, AP3B2, MIR4653, CD3D, ANOS1, GIMAP1, ZNF503-AS2, AL132801.1, LOC124900246, AMBRA1, OR7E47P, LOC124904695,
CPB2, REPIN1, PRDM5, CEBPZOS, ZNF398, MTMR6, BTG4, S1PR5, AJM1, SRA1, SNORA73B, RNU6-8, SCGB1A1, ZNF70, ARPC4, TMEM50B, ZNF629, ENSG00000271099, H2AC17, TUB, VPS13A-AS1, ENSG00000249565, TBX20, AC078777.1, PEA15,
DNAAF6, ZNF284, AC010504.1, HP1BP3, TMEM14B, MYO1A, MEIOC, LOC101929270, URGCP, PCBD2, NUDT6, ZNF778, NMNAT2, ZNF600, BUD31, ATP6V0C, QRICH2, NPY5R, LNC-RHL1, LRRC63, FAM222A, ARMH1, LOC105370921, ENSG00000270604, TFG,
CAMK2D, MINCR, ENSG00000179082, ENSG00000217746, ENSG00000250264, ANKRD22, AL009181.1, IQCJ, FAM91A1, PITPNM3, ENSG00000236818, TNFRSF10A-DT, LINC01755, AC022140.1, NEK9, ENSG00000258623, RGL1, CDKN2B, MIR6865, FAIM2, DNAJA4, LINC01018, SCART1, USP7P1, ALB,
ECE1-AS1, BBLN, CTXN1, SCAMP3, ZNF106, GPR119, H4C16, ENSG00000283495, ARHGEF16, NKRF, SERINC2, TTYH3, LOC100422622, DCLRE1B, BRMS1, ENSG00000256081, ZNRF3-AS1, SARS2, UBR5, PIPSL, MXD3, LY75, SFPQ, MIR1291, INHBB,
AL355001.2, RAET1K, LINC00513, LINC03009, KDM5B, ENSG00000224563, LIMK2, CMTM8, TMEM209, HEIH, LINC02891, PARM1, ENSG00000205360, SATB2, ENSG00000279655, LMO7-AS1, RTP2, RNVU1-2, ENSG00000283198, RN7SL850P, ENSG00000227406, ACSL6-AS1, PRR12, ENSG00000260797, EML4,
USF3, ACTB, TCP10L, DNAJC25-GNG10, NAF1, ENSG00000223657, MIR190A, ST20-MTHFS, LOC124904072, FAM216A, EVI5L, ZRSR2, MEF2C-AS1, ENSG00000276087, ARPC2, HHLA2, AP3D1, ENSG00000204434, RIDA, AC022364.1, SETBP1, GPR137B, ENSG00000262633, AC008686.1, YPEL2,
FNDC4, MIGA1, IQSEC3P3, LINC02716, ICAM2, CNKSR2, Z82214.1, AC009318.4, INTS13, ENSG00000280717, CCDC175, RPL7P52, ENSG00000231881, NEFL, LLPH-DT, APBA1, RNU1-75P, FOXN4, AL392089.1, ENSG00000259686, ENSG00000238755, PLCH1, C6, LMTK1, C1QTNF1-AS1,
ENSG00000269711, AC005618.1, LOC101929718, ADAMTS3, Z82185.1, LEMD3, TRPM8, PPDPF, ENSG00000243974, FAM3B, LINC00574, SOAT2, AKAP3, MARS1, DIP2A, TXNIP, MGLL, KATNB1, ANO2, ENSG00000271181, MTRFR, RWDD2B, AC093534.2, WDR86, CD79B,
ENSG00000218772, CFH, FRAS1, NGFR, ENSG00000233723, PAX7, PLIN1, DMRT1, RPS15A, ENSG00000242756, CALCB, ATG101, ENSG00000251273, LINC03040, PDE7B-AS1, ENSG00000268751, GAPVD1, AL162724.1, LINC01215, PLPPR3, AC008121.2, TRPC7-AS1, AC010768.4, NMNAT3, ENSG00000235044,
ENSG00000267239, SLC12A7, AC246785.3, LOC124903398, ENSG00000227313, PDCL3P6, AC135012.1, RNU4-48P, ENSG00000213740, OS9, AC138932.5, PPP1R1A, RNA5SP399, GPR3, ENSG00000213061, LINC03235, TOB1, ENSG00000279396, MYBPHL, GALK1, ID2, MKS1, RPL21P2, AL160408.4, AC010969.1,
ENSG00000236017, ASTL, MRPL46, WDHD1, MOB1A, RPL34, TMEM106B, RBM44, CCPG1, TTLL6, TAF1A-AS1, ENSG00000249293, ENSG00000259635, TVP23C, DENND5B, GORAB-AS1, ENSG00000232630, DUS2, TAPBPL, PXT1, UBE2Q2, KLF7, EPS8, ENSG00000261235, ENSG00000226853,
IGF1, RNU6-768P, CXCL5, ZBTB49, CCND1, LINC01436, ZDHHC20P1, PIK3R4, SOX1-OT, F2RL3, ENSG00000267144, GFPT2, TMEM244, LOC100132172, AC093732.2, MRPS11, LINC01963, ENSG00000250914, LATS2, XAF1, TMEM72, NOXO1, IGLV1-41, SPON2, ENSG00000256028,
LOC105369306, RNVU1-22, TSPAN17, ENSG00000177173, UBAP1L, SNORA74C-1, ENSG00000278404, ZFR2, ATP12A, C4orf54, WDR64, ENSG00000248795, ANKRD30B, LOC124904965, AC133919.1, ENSG00000186047, PABPC5-AS1, MIR4309, TAS1R1, SCML2, ACTR1A, SNHG1, SALL4, MCMBP, ENSG00000259413,
SHCBP1, SLC22A20P, MT-ND4, RSPO3, UNC45A, ALG3, ENSG00000234062, ENSG00000273612, ST3GAL4, LINC01973, RAB20, ENSG00000274836, GRTP1, EBAG9, IL11, ANXA2, GNRH2, ENSG00000229107, UROS, AP002761.2, AC025810.1, ENSG00000224916, ENSG00000279392, AC127521.1, ST18,
ENSG00000280229, APOBEC3D, EGFL7, HNRNPK, LINC00240, GPR146, RNU7-38P, KDM7A, ENSG00000236476, CYP2AB1P, MYL12-AS1, ENSG00000248821, ENSG00000274798, CENPN, LDB1, GPR27, LSM4, SMC6, AC067817.2, ENSG00000272269, METTL21A, TRPA1, RBM15B, ENSG00000280394, INTS14,
IFNAR1, LINC01549, SH3BP5L, ENSG00000227513, AJ003147.1, FBXO41, AK9, ENSG00000230185, AC011374.1, CHMP6, DDX43P3, MYRF, WDR81, ENSG00000258402, ADGRA2, ENSG00000182912, LOC105373346, CAVIN2, NUBP2, ATP6V0B, ANO4, SNORD67, AC108037.1, FRG1HP, DNASE1L3,
CNST, AC073283.2, SLC25A27, ATP6V1C1, OGFOD1, ENSG00000246560, UGT2B15, CTNNBL1, RAB19, LOC105376805, LGR6, RALGAPA1P1, ENSG00000267530, IGLV5-45, LMOD1, GYS2, CACNG4, RAB8A, ENSG00000261226, ENSG00000261884, SLC60A2-DT, SMIM47, SLX4IP, SYT12, LOC646012,
STK32A, ATG9A, LMBR1, AL353699.1, RPUSD3, SORCS3, NIN, LINC01013, DNAH1, ENSG00000228236, ENSG00000231069, MALSU1, USP3, CTDP1, HINT2, SQLE-DT, ZNF529-AS1, AC103739.1, CETN2, ABHD17C, EMC9, AC064836.3, ING2-DT, SNORD83A, CORO6,
ENSG00000278333, ENSG00000237380, HEMK1, C5orf47, AC010336.6, EFCAB10-AS1, ACAD11, AL031666.3, POC1B-GALNT4, VSIG1, SHPRH, FAM81B, RNU4ATAC, CCT6P1, KCNN2, SRSF10, PROSER1, KRT7, ENSG00000218261, ZNF613, FXR1, C1orf74, SNORD32A, ENSG00000279572, FAF1,
MOB1B, ENSG00000184068, CLK2, MR1, GPSM1, AL162231.2, ENSG00000259346, ENSG00000264431, KLC2, MAP1A, CAP1, SCFD2, KCNT2, L3MBTL1, ENSG00000244649, ENSG00000229155, DHX32, MIR4713HG, AC025370.1, ENSG00000230227, FAM218A, ENSG00000259003, TSACC, RBM38, NDUFAB1,
COG3, AC097372.1, MTCO1P55, SELL, AC012645.4, PIGQ, SCG3, AC007384.1, TRBV9, AC104825.1, PTENP1, TONSL, PCYT1B, MIR548AL, IL7, TLR6, ARMC6, ZNF737, BAZ1A, ACAD10, LINC01762, TCFL5, MEX3C, ENSG00000274823, TRGV1,
ALDH1A2, ENSG00000176043, NAA50, MIR3678, NME9, ENSG00000214289, COPS6, CCDC178, ENSG00000268849, BIRC2, COL4A4, SESN2, MTND2P7, TRIM25, C5orf34, MYMX, EOLA2, C3orf86P, LINC02043, RGPD5, AC091965.1, ENSG00000234355, WDR62, LINC00561, LOC100129422,
ENSG00000267036, LINC02280, PIWIL4-AS1, EIF3L, THOC2, TRPC3, THOP1, NFXL1, NHLRC4, CISTR, OVCH1, AC006159.1, RNU6-642P, CST13P, IGFALS, DNAH2, ABCA6, LIN7A, MAP6D1, SLC9A3-OT1, AC104662.2, SPATA33, PAX6, MELTF-AS1, ENSG00000225678,
RNU1-1, TPTE2-AS1, RAP2C, GMDS, ENSG00000241627, VSIR, MIR3681HG, RN7SKP3, ENSG00000253852, DCAF15, CNGA4, LINC02454, TYMS, WDR74, ENSG00000256917, AC026523.1, AC093512.1, ENSG00000255439, ONECUT2, ENSG00000178081, MEF2A, DGKD, PPFIA3, TCF24, AL034428.1,
PRRX2-AS1, ZNF548, GATA1, ENSG00000240524, TPR, ABCA2, ENSG00000228432, LECT2, ABALON, ENSG00000280238, CIDEC, ENSG00000233902, SLC26A6, YLPM1, NAT14, ARSJ, ENSG00000221990, SEC11A, SOX21-AS1, AC011773.1, BARHL1, UBE2I, NECTIN1, HEY2, MYORG,
SNAI2, LINC01258, KIAA0930, CYTH2, KCNQ4, LCT-AS1, FADS3, TRAF2, LINC01815, MYL1, NUP42, ENSG00000243280, ENSG00000250770, STAT4, LINC00494, ASPM, SLC47A2, QRICH1, TPD52L2, ENSG00000237021, CPEB2, LOC100130731, ENSG00000230899, S100A13, SF3A1,
NPAS1, SLC38A1, ENSG00000260519, RNU6-564P, RPS5P5, TBX15, MPND, RIPOR3-AS1, MMP28, ARL16, MIR124-2HG, AC099567.1, SSU72P1, FBXO45, ENSG00000283224, OMA1, AL133387.2, NFE2L1, MPV17, ENSG00000250432, PTGES2, ARFGAP3, KRT222, EMC2, RNU2-28P,
TSPAN7, AC018521.4, ITGA10, METTL17, AANAT, DRC8, RRP1B, AC001226.1, PLS3, XIST, SMARCA5, ANP32A, ENSG00000205464, BHLHE22, C10orf105, LIG3, RPS20P9, LINC02864, NAT9, ENSG00000228146, ENSG00000230021, OPN3, MIR1268B, ANP32E, SNRPN,
MAGOHB, DDX31, ENSG00000279283, PRTFDC1, ADGRL2, CCT6P3, ENSG00000282501, ENSG00000214743, CCDC90B, ENSG00000225813, PHACTR1, AC130710.1, PPP6R2, LSM7, AL360012.1, CAMK4, TUBB, GATAD2A, COLEC12, CHN2, CAB39, LINC01145, ENSG00000261431, OPN4, NUDT12,
MUC3A, ENSG00000272661, ZC2HC1A, KCNG4, ENSG00000235020, LINC02547, STING1, PRKAR1B-AS2, SCAT1, EMC7, ENSG00000236146, ECHS1, ENSG00000278041, ENSG00000226553, TRAJ32, COX8C, STIM2, RCC2P5, DSCAM, ENSG00000227959, ENSG00000279886, AC139792.1, ENSG00000225981, DUSP5, CDKN1B,
KDM7A-DT, FLJ20712, ZNF227, MB21D2, HOXD11, LRRC52-AS1, LINC02846, RBM15-AS1, TMEM14B-DT, LINC00973, GPN1, FBXL22, CATSPER2P1, AIMP2, BCORL1, TOMM20, CYRIA, AL135902.2, SIDT1, SLC2A1-DT, RNU7-60P, ALG8, GALR1, MGARP, REPS2,
ENSG00000257847, DENND5B-AS1, SEMA6D, RNU6-118P, YBX1, DCXR, POTEA, ADGRF4, ASPN, ENSG00000213128, RPL35P1, SLC38A8, TFB2MP1, ANKRD24, ENTPD7, ENSG00000224311, H3P20, ZWILCH, RAPGEFL1, SPEN-AS1, RPS6KA2, ZNF320, ELAVL1, TMEM129, OFD1P17,
AC008572.1, DIAPH3, TSPAN10, GNG4, MIR371A, IRX3, CRYL1, C11orf24, RBCK1, JCHAIN, RNU6-842P, RNF166, DEXI, ZNF112, LRP5, ENSG00000233877, MAPKAPK2, ENSG00000223782, PKDCC, CYTOR, RHPN1, AC080188.1, AC005410.2, PJVK, ENSG00000227383,
ENSG00000253258, ENSG00000226856, KAT6B, TARID, ENSG00000256514, MIR4489, COL9A2, DHFR, LOC101929698, RPL5P28, CCNYL2, SPCS1, NUF2, CFAP54, TRAJ23, SNRPC, ENSG00000236648, ZW10, AP001496.1, SIGLEC10, RHNO1, STXBP4, IFITM1, UNKL, GPER1,
ORC4, ENSG00000256464, TIMM23B, BRDT, CIP2A, CALB2, ENSG00000230398, AC092958.2, ENSG00000264813, RBBP7, BAG4, LRRC32-AS1, MAGEF1, ENSG00000258982, NUDT18, ENSG00000237580, AL132712.1, ATP2A2, SLC35F4, DEFB135, RNU6-450P, ZGLP1, DECR2, RPS24, CA9,
NLRC3, ENSG00000238063, RAB12, TRBJ1-2, PDXDC2P, SIDT2, ENSG00000215105, ENSG00000226747, MRPL3, HILPDA, EPCAM, RPL31P38, ANKRD35, AGPAT2, ZSCAN23, MRPS36P3, EIF2B2, COX20, PPP1R35-AS1, COX6B2, ABCB11, ROCK2, SYNPO2, ST6GALNAC4, NOC2L,
TNFRSF11A, SLAMF1, VWA5B1, ZBTB38, AL158071.5, GPBP1, CEP162, NRSN2-AS1, AC027796.1, LINC02037, AC026191.1, GLMN, UTRN, ENSG00000253410, GNAL, ENSG00000229436, AC084018.2, HTR1B, RNU6-920P, ENSG00000274173, DGKB, BTBD6, PTER, CHST9, FRZB,
CCNT2, SNAP25-AS1, SHKBP1, TBC1D25, ALOX15P2, LINC02118, AL353803.4, SCP2, AC060766.6, GKAP1, UNC93A, LCE1B, RELB, FSCN2, MIR200CHG, FBXO34, IGKJ2, ENSG00000244676, ENSG00000257599, SNTB1, B4GAT1-DT, ENSG00000253445, CTF1, YWHAEP7, FAM89B,
LNX2, TREX1, ENSG00000225675, WDR91, ORAI1, MSANTD4, DFFB, NR6A1, PTPRG-AS1, TRAK1, LINC00898, DROSHA, HINT1, NCKAP1L, AC120042.1, Z93241.1, SYNCRIPP1, UAP1L1, ENSG00000256237, AC007036.3, PSMD6, ENSG00000269763, ENSG00000279635, RECQL4, FSBP,
MIS18A, PRKCZ-AS1, NAPRT, AHNAK2, LINC01370, PLK4, USP36, LINC02898, KREMEN2, PROX1-AS1, SOCS7, HMGXB4, RNU6ATAC, AC243960.3, SDHAP4, AC002310.4, H2BC9, RN7SL688P, AC006483.2, PPP1R9B, MPHOSPH10, FAR2-AS1, SHOX2, ENSG00000214439, RGR,
ENSG00000237170, CKLF-CMTM1, CDC20, GLUD2, ENSG00000239523, ENSG00000229228, GALNT17, ARHGAP40, ENSG00000204685, LAMA4, FBH1, INPP4A, EPDR1, H3C1, MIR6735, CDCA7L, TEKT4, PFDN6, ZNF826P, PAQR5-DT, IRF2-DT, HOMER3, ADGRE1, MROH7, RNU2-17P,
CD7, OBI1-AS1, TRMT5, RN7SL679P, SLC25A3, ENSG00000279040, CEP95, GMFB, ZNF630, RNU6-878P, ZNF573, OR7G2, DNM1P33, POLG-DT, TREM2, ZSCAN31, ZNF622, AL132655.2, BIRC6, H3-4, ENSG00000186184, FAM162A, CENPA, ENSG00000267113, ENSG00000278643,
EWSR1, WWOX, FIG4, ENSG00000242816, ENSG00000279602, ARPC1A, S100A11, SPC25, ANKRD62, AC011498.6, ENSG00000254489, PEX11A, ENSG00000228238, ENSG00000275198, COX7B, NR3C1, ENSG00000224727, LOC105373223, H2AC7, KIAA0586, DNAJC7, MKKS, CYTIP, MIR638, DEPDC7,
LOC102724877, HSBP1L1, WRN, ENSG00000283010, ENSG00000233868, WDR41, MEAK7, AC064802.1, ENSG00000276397, MSMP, SNORD61, TEX46, MINDY4, COPS3, PDE1C, DISP2, APBA3, AC026770.1, NEURL2, AC097724.1, SEPTIN9, AC018558.1, RNVU1-6, ENSG00000273654, ENSG00000217488

Factor: YY1 (YY1 transcription factor)
